GO2000300 regulation of synaptic vesicle exocytosis
Mus musculus, miEAA, miRWalk GO mature

microRNAs (6):
mmu-miR-30e-5p, mmu-miR-301b-3p, mmu-miR-340-5p, mmu-miR-124-3p, mmu-miR-15a-5p, mmu-miR-17-5p
